Organism: Homo sapiens
Source: Enrichr library lncHUB lncRNA Co-Expression
Set type: genes whose expression correlates most with the named gene across public RNA-seq samples
Resource: https://amp.pharm.mssm.edu/lnchub/

Genes (100):
POU2F1 SPDYE2 LRRC37A2 HMBOX1 ETDC LRRC37B KANSL1 PROX2 ZNF445 TAS2R50 LCOR SPDYE6 MPHOSPH9 GPATCH2L OGT USP34 NPIPB5 LRRC37A C11orf65 ZNF808 POU5F2 HELZ SPDYE1 ZNF708 TSSK4
N4BP2L2 TAS2R13 TNRC6B TAS2R30 UBN2 BDP1 GPR52 BTBD18 SREK1 TMPPE TAS2R43 ARL17B SPIN2A AGO3 EBLN2 USF3 NPIPB9 ZNF460 RGL4 BAZ2B INO80D SPDYE9 ANKAR RBM33 ANKRD36
VPS13C BIRC6 SPDYE21 PRSS48 NKTR DDX17 ASB14 OCLM SHPRH ATAD2B GCNT7 TAS2R4 DDHD1 ZNF852 ZNF81 ZNF169 TET2 KMT2A CELF1 CHD9 SPATA31G1 ZBTB37 ANKRD44 SPDYE2B TAS2R19
MDM4 CCDC200 TYW5 ARID1B PNISR PHC3 KMT2D SPDYE16 SPDYE5 NPIPB8 SMG1 RFX7 RSKR RC3H1 BPTF KMT2C ANKRD36B NUTM2G ANKRD61 TAS2R3 OR52B6 MYCBP2 ARL17A ZNF782 PIKFYVE

Gene set: MADD-AS1
